Transcription factor: ZFP2 (ZFP2 zinc finger protein)
Species: Homo sapiens
Database: ChEA3 tissue library, pancreas
Content: genes co-expressed with the factor in samples of this tissue

Co-expressed genes (300):
FASTKD1, DLD, VPS35, GNPAT, PEX12, ATPAF1, BBS7, THNSL1, GHITM, SLC35A1, FPGT, ECI2, ZBTB26, HADHB, SUCLA2, OXSM, PRDX3, NIPSNAP2, ELP2, ZBED8, ACTR6, MINPP1, HSDL1, MDH1, RIOK2,
BBS10, STXBP3, M6PR, ZBED8L, VPS45, CDKL3, RP11-27I1.4, NME5, UBE2V2, HADHA, RAVER2, UBA3, ESD, NEIL2, TCTN3, FAXC, HSDL2, NARS2, UPRT, BTC, MCCC1, CDADC1, RAD17, ATP5F1A, SRP9,
SELENOF, ALDH9A1, CCDC126, ACAT1, PUS3, ARMCX2, BBS2, YIPF1, JKAMP, ARSK, YWHAE, CRYZ, NKIRAS1, PSMC6, ETNK1, PRKAG1, GOLGA7, TMCO1, UBE2N, BABAM2, CLDND1, TRMT1L, ACAA2, ARL6, ACADM,
SNX16, SLC35B3, ATP6V1D, EIF2B3, INTS14, CETN3, TMX1, MOCS2, CNTNAP3P5, KYAT3, ASNSD1, RIOX2, ERGIC2, GAS2, ZFP1, NT5DC1, BTD, GDPD1, CNPY4, GLRB, PFKM, C1GALT1C1, IQCB1, GLT8D1, MMUT,
ATP5PB, C5orf24, ARL14EP, ORC3, WDR5B, NARS1, LDAH, ARFIP1, SMIM30, GCLM, ATG4C, CCDC121, CMTR2, RAB29, PPID, GGPS1, ABCD3, DARS1, PEX19, GSKIP, ZNF391, C14orf119, UBE2W, COPZ1, TSLIG3A,
SRR, PSMA1, ZNF610, ALG6, RPRD1A, TMED7-TICAM2, AIDA, RP1-199J3.5, ZNF30, EHHADH, PRCP, CEPT1, GOLT1B, KLHL12, OSGEPL1, LAMTOR3, RP11-168A11.4, RGS4, AASDH, PCMT1, SDHC, ITFG1, DPH5, SOAT1, EIF4E2,
C11orf65, NUDT12, SIRT4, SUCLG2, TTC4, KBTBD3, ZNF22, NSL1, PDCL, AHCYL1, CCT8, PIGK, KBTBD6, KIFBP, TCAIM, RNF170, SNRPN, ZNF681, APPBP2, HDAC8, BRMS1L, TGDS, ELP4, PSMD10, PLRG1,
GSTA4, ABCA11P, RWDD2A, DNAJC28, HDHD2, TMEM260, RSPRY1, TMEM69, ACTR10, PEX11B, MORN4, H2BW2, LYRM2, PM20D2, ZNF177, YTHDF2, SPTLC1, PPIL4, HIBADH, COQ5, ATP5F1C, ORC5, VDAC3, RP5-1028K7.3, GTF2E2,
MRPL50, THAP1, DCPH1, RMND1, GLOD4, ZNF32, EPCIP, SLC30A5, POT1, PEX3, POLR2C, OAT, DPH3, ANKRD46, NDUFAF1, FIG4, LNP1, IDH3A, ZNF630, SNX4, VN1R108P, ABCB7, TSN, EXTL2, GRSF1,
FKTN, ZNF627, SPOP, EIF1AX, SGCB, SNX7, TENT4B, RPA2, RP11-835E18.4, ZNF879, AP3M1, THYN1, MBTPS2, LIG4, ACTR8, CNIH1, CSTF3, VTA1, SOCS6, MARCHF5, BTRC, HSBP1, CBY1, PIGN, MRM3,
AMZ2, PEX11A, CNTNAP3P1, RP11-73B2.6, TMEM230, SIKE1, TIGD4, DDX50, RNF14, SSR2, HEXB, NCBP2, RTCB, RTN4IP1, ALDH1A1, TIPRL, SLC39A6, APMAP, SCP2, PRPSAP2, RRAGB, PPT1, STRAP, KCTD6, USP51,
FARS2, ATPSCKMT, CNEP1R1, RP11-111K18.1, ZNF23, COX15, CTD-2124B8.2, HDAC3, SDHAF4, PARS2, MRPS14, MTERF2, SPIN3, PSMB5, RP11-554D14.4, PCYOX1, LYRM1, PDHX, TMEM186, PPP2CA, IFT88, EMC2, OXGR1, ATP6AP2, EIF3I
